Organism: Homo sapiens
Source: UniBind robust binding sites (part 1 of 2)
Method: ChIP-seq peaks with a well-placed motif match, within 1000 bases of a transcription start site; from most of the collection's experiments

Genes with a site, most supported first (4046):
RNU6-304P, LIN28A, GMEB1, AKIRIN1, AL691459.1, RWDD3, RWDD3-DT, DPYD, AL359915.1, LINC01780, SETDB1, ENSG00000286073, AL121985.1, PBX1-AS1, Z97198.1, MRPS14, Y_RNA, ENSG00000228918, AL078645.1, GS1-204I12.4, RGS2-AS1, NUCKS1, HHAT, PACC1, TRIM67-AS1,
LINC02643, KIAA1217, PPA1, ANKRD1, ENSG00000234026, MORN4, OLMALINC, ENSG00000289301, GSTO1, AL513324.1, DHX32, VENTX, MICAL2, COPB1, ENSG00000254789, LINC02682, ARL14EP, ARL14EP-DT, LOC105369376, AP002802.1, DLG2, RAB38, MIR3166, LINC02756, NCAM1,
AP002856.2, LINC02730, SLC2A3, PIK3C2G, COQ10A, LINC02408, DUSP6, AC016152.1, RHOF, PSMD9, ENSG00000256950, AC069503.4, LINC02418, AC055717.2, ENSG00000205105, SUCLA2, DIAPH3, PRKD1, RPL27P1, AL121852.1, AC007686.2, AL118558.3, ENSG00000289482, ENSG00000175779, TP53BP1,
AC090517.2, DDX18P2, SMAD3, SCAPER, AC012409.1, ZNF668, LINC02140, LOC105371272, PSME3IP1, HAS3, EMC8, AC006441.4, ENSG00000279275, TRIP10, ENSG00000278999, HSPBP1, ENSG00000236008, GREB1, TRIB2, RASGRP3, MDH1, WDPCP, LINC01829, AC022210.2, LINC01101,
AC009951.5, ENSG00000232606, AC012066.2, DPP4, AC079354.3, ACKR3, LINC00261, COMMD7, ENSG00000228161, HESX1, SNTN, LRIG1, EOGT, ENSG00000241754, AMOTL2, ATR, COMMD2, ARL14, MECOM, CCDC50, BDH1, RASSF6, PARM1-AS1, ENSG00000249519, MIR302CHG,
ENSG00000251526, CLGN, RPS14P6, GPM6A, SELENOP, AC114954.1, ENSG00000279883, LINC01331, CAMLG, LARS1, IRGM, EDN1, CCDC162P, RNU6-960P, ENSG00000169075, SAMD3, LINC01013, LOC102723690, PLAGL1, CBX3, HNRNPA2B1, PLEKHA8, CRHR2, ENSG00000225507, VOPP1,
ELAPOR2, ZSCAN25, CYP3A43, CREB3L2-AS1, RBPMS, DKK4, ZFHX4, NBN, RUNX1T1, CER1, SLC24A2, AL158077.2, RN7SKP114, AL161447.2, ENSG00000288968, ENSG00000226825, GSN, SURF6, CLCNKB, VWA5B1, AC117945.1, LOC124904023, PDE4B, EVI5, RPL5,
DBT, DCLRE1B, AP4B1, AL591742.2, WARS2-AS1, FDPS, MIR9-1HG, F11R, B4GALT3, RABGAP1L, LHX4, RO60, TMEM9, ENSG00000224671, AL606753.2, RNU5A-8P, ENSG00000238042, LEFTY1, MIXL1, LOC124904530, AL122008.1, AL513303.1, LOC107984202, SFTA1P, DCLRE1C,
RAB18, AL158834.2, RN7SL398P, ENSG00000236208, JMJD1C, DNAJB12, PLAC9, AL133387.1, STN1, AC136475.9, RRM1, LOC283299, ZBED5, ZBED5-AS1, AC013762.1, FAR1, ENSG00000255035, ZDHHC13, APLNR, MS4A3, WDR74, AP001107.3, ENSG00000289560, LRRC51, FOLR1,
ENSG00000256007, DGAT2, DGAT2-DT, CEP295, ENSG00000290080, TMEM218, ENSG00000255220, GDF3, MGST1, LINC02955, SSPN, FAR2-AS1, ERGIC2, RESF1, ENSG00000255760, ANO6, TUBA1C, RNU6-279P, AC022511.1, MYRFL, LNCOG, TMTC2, AC090679.2, AC010201.3, LINC02404,
LNCHR1, AC007637.1, AC009731.1, AC078880.1, SIRT4, ENSG00000255595, SPART-AS1, SPART, KBTBD6, KBTBD6-DT, EPSTI1, ENSG00000289894, ENSG00000288768, AL354821.1, RNU7-88P, CCT5P2, MOB1AP1, GPR183, MIR4705, DAOA, SALL2, TRAJ57, TRAJ56, DCAF11, NRL,
OTX2, ACTN1, FLVCR2, NRXN3, LINC02309, LINC02280, OIP5, NUSAP1, CTDSPL2, GNB5, ATOSA, RNF111, FOXB1, ENSG00000289162, AC009654.1, ENSG00000259347, MAP2K5, UBL7, UBL7-DT, ENSG00000258754, AXIN1, GP2, UQCRC2, AC092119.2, PALB2,
ENSG00000279554, CD2BP2, ENSG00000260219, ENSG00000261047, RN7SKP142, ENSG00000279764, ENSG00000261227, MIR132, TRPV3, RNU11-2P, LOC105371574, ALDH3A2, ASIC2, ERBB2, ENSG00000263293, PPP1R9B, AC005972.3, MAP3K3, MAP2K6, LOC105371899, ENSG00000280122, TBC1D16, ENSG00000279692, GAPLINC, ENSG00000262001,
AP000864.1, AP006219.3, AC007673.1, ENSG00000239659, LOC107985177, ENSG00000267409, RPL36, HSD11B1L, MICOS13, PDE4C, PGPEP1, ZNF708, GEMIN7, IGFL4, MIR3190, MIR3191, ENSG00000290112, TRAPPC12, LOC124905951, ENSG00000290092, ENSG00000270488, LINC01884, CYP1B1-AS1, PRKCE, SMANTIS,
ENSG00000228209, AC012355.1, AC079896.1, ENSG00000270798, ENSG00000287115, ORC4, MBD5, ENSG00000289474, AC012501.2, PSMD14-DT, TTC21B, AC104088.3, CDCA7, ENSG00000279160, ZNF804A, LOC105373780, ENSG00000289205, RNU6-169P, ZDBF2, ENSG00000232799, ENSG00000237525, CAB39, AC093802.2, MIR6870, KAT14,
SERINC3, ZFAS1, ENSG00000233236, PAXBP1, EPCIP-AS1, MTCYBP21, FBXW4P1, RN7SL263P, SOX10, TBC1D22A, EPIC1, RBSN, ENSG00000289750, UBE2E1, LRRC2, RPL17P16, AC112219.2, ENSG00000182921, RPS18P6, OR5H5P, ALCAM, GTPBP8, AC074044.1, ENSG00000278072, EAF2,
IQCB1, RNF7, ENSG00000285558, PLOD2, AC117386.2, ENSG00000206120, ENSG00000288895, ENSG00000197099, ATP5MGP3, PI4K2B, SEPSECS, ENSG00000281501, OCIAD1, REST, AC019133.1, UTP3, ENSG00000270842, ENSG00000249152, MIR302C, MIR302D, MIR302A, MIR302B, SYNPO2, USP53, ENSG00000178636,
BBS12, ENSG00000224786, LOC105377411, AC108052.1, ENSG00000279845, ENSG00000287292, SH3D19, TRIM2, C4orf46, RNY4P17, SORBS2, ENSG00000248925, PDCD6, PDCD6-AHRR, CDH12, ENSG00000249226, AC022447.6, AC008957.2, GRAMD2B, MACROH2A1, AC026691.1, ENSG00000283155, SCGB3A2, ENSG00000288774, MIR378H,
ZBED8, ENSG00000250256, UIMC1, ZFP62, AL355336.1, ENSG00000219993, RPL21P63, LINC02980, H4C2, ENSG00000280107, TRIM39, HCG18, ENSG00000270604, ABCF1, ENSG00000290047, MICB, MICB-DT, WHR1, DXO, BICRAL, CEP162, LIN28B, RNU6-194P, TRDN, CCN2,
ENSG00000223586, MAP7, PERP, SASH1, SERAC1, ENSG00000289838, ENSG00000235994, ETV1, RPS17P13, AC006033.2, ENSG00000290065, ENSG00000224547, CCDC146, ENSG00000214439, ENSG00000291121, SEMA3C, LINC03017, SRRT, ENSG00000004866, MIR6132, POT1, ENSG00000224897, LOC101928254, GALNT11, Metazoa_SRP,
LOC124902045, AC087269.3, ESCO2, RNU6-1276P, ENSG00000288735, ASH2L, STAU2-AS1, ENSG00000275103, NUDCD1, ENY2, AC064802.1, LOC124902005, MTCO1P11, UBAP2, CTSV, SMC2, GNG10, ENSG00000250068, INIP, POLE3, C9orf43, ASTN2, ENSG00000279137, MIR4770, KLHL4,
UPF3B, ACOT7, CAMTA1, UTS2, UBE4B, DFFA, ARHGEF10L, MIR1290, MRTO4, EMC1, CDA, MTFR1L, AL020996.1, XKR8, AL512288.1, HSPD1P14, HMGB4, DLGAP3, CSF3R, ENSG00000290111, PLK3, EIF2B3, FYB2, USP1, ENSG00000228056,
CACHD1, TTLL7, CTBS, ENSG00000284882, HS2ST1, SELENOF, GBP4, AC099063.4, CDC7, ALG14, ENSG00000230287, MYBPHL, RAP1A, RSBN1, AL137856.1, WDR3, ENSG00000223575, PDZK1, BCL9, AC241644.1, RNU1-155P, CA14, AC242988.1, PRUNE1, MINDY1,
TDRKH, TDRKH-AS1, SPRR2D, ENSG00000286151, CD244, DEDD, RXRG, LOC100420658, POU2F1, ATP1B1, TOR1AIP1, AL353708.3, NR5A2, ENSG00000231648, MIR205HG, SLC30A1, AL356310.1, NSL1, TATDN3, ENSG00000282718, LINC02869, BPNT1, DUSP10, CAPN2, EPHX1,
ZNF678, GUK1, LINC02815, GNG4, AHCTF1, UPF2, AL157392.4, MTND2P16, ENSG00000282996, BAMBI, ENSG00000232624, ARHGAP12, AL121748.1, TMEM72, CEP164P1, DKK1, PRKG1-AS1, PCDH15, FAM13C, ANK3, ENSG00000254271, SLC25A16, MACROH2A2, MIR4676, ENSG00000237139,
DUSP13B, ENSG00000227905, FGFBP3, ENSG00000214549, CHUK, ENSG00000227492, PAX2, LINC03191, FGF8, SUFU, SMC3, SHOC2, BBIP1, HSPA12A, ENO4, AC063960.1, MMP26, CNGA4, OLFML1, DENND2B, RNA5SP330, AC011092.3, AC124276.1, CYP2R1, SOX6,
ENSG00000277119, LOC100419712, OR5M6P, ENSG00000255146, ENSG00000255139, RNU2-2, MARK2, PRDX5, NEAT1, EHBP1L1, ENSG00000289339, ENSG00000290026, ENSG00000254924, FAM86C1P, ENSG00000291186, RAB6A, AP002770.1, ARRB1, AP003119.1, PRCP, DDIAS, ENSG00000255396, TMEM126B, FZD4, FZD4-DT,
MTND2P26, MTCO1P15, AP001781.1, RBM7, C11orf71, ENSG00000255663, AP000997.3, TMPRSS13, KMT2A, DDX6, AP001360.3, LOC101929227, ZNF202, VWA5A, ENSG00000289631, AP001007.3, LOC101929473, PRDM10, PRDM10-DT, ENSG00000279189, GALNT8, GAU1, VWF, ACSM4, NANOG,
RPS20P29, LINC00612, A2M-AS1, RNA5SP353, H4C16, CAPRIN2, LINC00941, AC010198.1, TSPAN11, RNU6-1069P, AC026356.1, ALG10, ALG10B, CPNE8, ENSG00000257718, PUS7L, IRAK4, ARID2, ENSG00000289229, AC008083.3, ENSG00000241146, ATP5MC2, CALCOCO1, AC079310.1, ORMDL2,
SARNP, RPS26, AC034102.3, RBMS2, HSD17B6, PRIM1, AC026120.3, CYP27B1, PPM1H, LINC02454, ACSS3, AC024909.1, PLXNC1-AS1, AMDHD1, CCDC38, CDK17, LOC101928937, ENSG00000283052, HSP90B1, TTC41P, MIR3652, APPL2, MTERF2, ABTB3, RNA5SP373,
RPL7AP60, ENSG00000257359, TBX3, MIR4472-2, FBXW8, ENSG00000265061, GLT1D1, PGAM5, TNFRSF19, LOC105370122, RNF6, AL138966.2, DCLK1, RN7SKP1, AL138963.1, NUDT15, SETDB2, KCNRG, FAM124A, AL450423.2, LINC00458, OBI1, LINC00410, RN7SL164P, OXGR1,
ENSG00000285448, ERCC5, ENSG00000272274, MYO16, ENSG00000236053, LINC00354, MCF2L, TOX4, RAB2B, LRP10, CARMIL3, KHNYN, CBLN3, ENSG00000258107, SFTA3, AL512358.2, RPS29, RN7SL1, RN7SL2, AL627171.1, ENSG00000282885, GNG2, RTRAF, ENSG00000258592, AP5M1,
EXOC5, HIF1A, PLEKHG3, ENSG00000289290, ZFYVE26, RPL24P3, MIDEAS, ENSG00000258605, AL136501.1, HISLA, UBR7, GON7, GSC, ENSG00000285205, ENSG00000235785, ENSG00000258404, GABRB3, FMN1, CDIN1, ENSG00000259280, LINC01852, SPRED1, ENSG00000259405, WDR76, AC073964.1,
UNC13C, ENSG00000261823, AC025271.3, SNX1, CIAO2A, CILP, ADPGK, ADPGK-AS1, STRA6, PPIAP46, PTPN9, SNUPN, ENSG00000260235, ENSG00000259441, MESP2, AC091544.7, ENSG00000289464, LETR1, ENSG00000285700, LINC00924, SCDAL, LOC100128770, SEPTIN12, SMIM22, NAGPA-AS1,
MIR548H2, ENSG00000262801, AC091489.1, AC130456.5, SH2B1, AC133550.3, CTF1, AC135048.2, ORAI3, AC135050.4, ZNF646, LOC124903770, CYLD-AS2, GINS3, AC009118.2, AC009055.2, TRADD, FBXL8, RNU4-30P, GSE1, ENSG00000280419, ENSG00000262920, WDR81, MIR22HG, NCBP3,
WRAP53, TP53, ODF4, NDEL1, UBB, SNHG29, ENSG00000277108, RAI1, NEK8, AC010761.6, MYO18A, AC022916.4, LYZL6, PLXDC1, LOC105371773, KRTAP3-1, FZD2, MEIOC, WNT3, AC002558.2, CBX1, LOC124904116, AC091180.5, TMEM92, AC005920.1,
AC005920.3, DGKE, C17orf67, CUEDC1, RNF43, ENSG00000285897, ENSG00000265262, NOL11, LINC01028, ENSG00000228639, LINC01152, LINC00469, SLC16A5, SOCS3, SOCS3-DT, CYTH1, CLUL1, LOC105371956, LINC01895, TGIF1, ARHGAP28, ENSG00000266441, AP005271.1, AC006557.3, AC011731.1,
RNF138, ENSG00000265008, RPL7AP67, AC015961.1, RNU6-1242P, AC091151.5, DYM, ENSG00000264971, ME2, TCF4, LINC-ROR, MIR3591, MIR122, ALPK2, CDH20, ENSG00000264340, ENSG00000264116, ZNF516-AS1, LMNB2, DIRAS1, CACTIN, ZNF699, KANK2, ZNF653, ENSG00000267477,
ASF1B, ADGRL1-AS1, BNIP3P14, LINC02841, ZNF566, ZNF566-AS1, DLL3, PRX, MIA, ZNF227, RPL13A, MYADM, DNAAF3, LOC124904795, ZSCAN22, LOC105372480, EIPR1, LINC01871, ODC1, KCNF1, AC106053.1, AC023137.1, DNAJC27, DNAJC27-AS1, ATL2,
CALM2, ENSG00000273269, LOC105374593, FSHR, PSME4, ACYP2, SPTBN1, PUS10, PEX13, UGP2, ENSG00000289943, LINC02245, APLF, FBXO48, RETSAT, ELMOD3, ENSG00000270252, AC092675.1, GCC2, DDX18, MTCO3P5, LOC124906080, ZEB2, SLC4A10, STK39,
SP5, LINC01124, SLC25A12, AC093639.2, GULP1, ENSG00000280083, HECW2-AS1, CCDC150, ENSG00000282836, PGAP1, SATB2, SATB2-AS1, ORC2, ENSG00000183308, NOP58, IDH1, TNP1, ENSG00000233143, USP37, CNOT9, AC064853.1, SCYGR4, TRIP12, FBXO36, PSMD1,
C20orf96, ENSG00000274269, ZNF343, TMC2, PRND, ENSG00000230990, FOXA2, TM9SF4, NOL4L, RAB5IF, TOMM34, TP53TG5, SNORD12C, ENSG00000274760, ADNP, APCDD1L-DT, AL121917.2, LOC105372703, TPD52L2, ENSG00000268858, ENSG00000290226, LINC01697, KRTAP13-3, AP001407.1, ENSG00000227702,
ENSG00000289857, KRTAP12-5P, ENSG00000188280, MAPK1, ZNRF3-AS1, PES1, TCN2, MIR4764, EIF3D, TNRC6B, MIR1281, POLDIP3, Z93241.1, RNU12, PNPLA3, MIR1249, TUBGCP6, ENSG00000288871, MIOX, ENSG00000287720, ARL8B, AC066585.1, SETD5, THUMPD3-AS1, MTMR14,
GHRL, RAF1, ENSG00000228242, ENSG00000290044, NR2C2, LINC00691, RPSAP11, CMTM6, SS18L2, SEC22C, ENSG00000289558, ENSG00000186448, ENSG00000233509, CRIPTO, NME6, ENSG00000289043, FBXW12, PTPRG, LINC00877, RNU2-28P, NSUN3, DHFR2, BBX, PHLDB2, USF3,
ARHGAP31, TIMMDC1, ENSG00000272662, STXBP5L, AC072026.2, SEMA5B, ENSG00000251614, CLDN18, CLSTN2-AS1, SLC25A36, AC092925.1, SLC33A1, ENSG00000284952, LOC105374174, ENSG00000240875, SEC62, FHL1P1, FNDC3B, ECT2, AC104640.1, LAMP3, ENSG00000289859, ENSG00000226859, EIF4A2, AC112907.3,
LINC02026, CPN2, ENSG00000233058, RPL36P7, RBPJ, ENSG00000288940, RFC1, ENSG00000287182, NIPAL1, CNGA1, TXK, RNU6-410P, MIR548AG1, RPS23P3, ENSG00000250339, SOWAHB, ENSG00000248117, BMP2K, BMP2K-DT, HNRNPD, ENSG00000272677, LIN54, MMRN1, SNHG8, SNORA24,
BLTP1, ENSG00000261268, ENSG00000290022, TBC1D9, ENSG00000273472, ZNF827, GATB, ENSG00000288637, MTND2P33, MTCO1P9, ENSG00000251244, ENSG00000287226, LOC124900922, FSTL5, CPE, PALLD, ENSG00000249623, ENSG00000289179, GLRA3, DCTD, AC019193.3, IRF2, IRF2-DT, AC099343.4, ACSL1,
SNX25, MTNR1A, ENSG00000272297, MYO10, CDH18, ENSG00000249092, ENSG00000177738, ENSG00000251131, AC104119.1, CSPG4BP, KIF2A, SREK1, AC025442.1, MAST4, LINC02056, BTF3, ENSG00000272525, LOC124900209, ANKDD1B, AC108482.2, AC010623.1, ENSG00000250437, LYSMD3, ARRDC3, MIR2277,
ENSG00000287447, ENSG00000225165, ENSG00000289337, ERAP2, PAM, MACIR, ENSG00000250678, ZNF474, ENSG00000247311, ENSG00000289458, ENSG00000249112, IL4, AC034206.1, CTNNA1, CTNNA1-AS1, MYOZ3, ENSG00000250309, LOC102546299, FBXW11, ENSG00000288799, DUSP1, BNIP1, ENSG00000253172, ENSG00000270839, GRK6,
HNRNPH1, ENSG00000289842, PHACTR1, ENSG00000287626, AL031775.1, RIPOR2, LOC105374981, ZNF184, AL021918.5, ZSCAN26, ENSG00000276302, TCF19, CCHCR1, SKIC2, NELFE, FKBPL, PHF1, ENSG00000224666, TFEB, PTK7, ENSG00000220614, MAD2L1BP, BAG2, ENSG00000226803, SCAT8,
MIR30A, LCA5, AL391840.3, TTK, DOP1A, ZNF292, LOC124901355, HSPD1P10, AKIRIN2, SRSF12, CCNC, AL590608.1, PRDM1, PKIB, AL512283.1, ARG1, AL121970.1, LOC124901407, AL627422.2, MAS1, ENSG00000292246, ENSG00000286805, PACRG, PRKN, AL606970.1,
CYP3A54P, ENSG00000188365, AC093620.1, TNRC18, ENSG00000290091, RPA3, UMAD1, ENSG00000283549, POLR1F, RAPGEF5, ENSG00000224322, HIBADH, ANLN, MATCAP2, ZNF138, CRCP, ENSG00000290090, RABGEF1P1, PTPN12, RPL7P30, STEAP2, STEAP2-AS1, LINC02932, FAM185A, AC105052.5,
DNAJC2, PSMC2, SLC26A5, CDHR3, ENSG00000243193, AC073071.1, TSPAN12, KCP, AHCYL2, LOC101928782, TBXAS1, PRSS1, PRSS2, ENSG00000290816, RNY4, ZNF775, DYNC2I1, GS1-24F4.2, XKR5, GATA4, PSD3, CSGALNACT1-AS1, NEFM, ENSG00000289357, PBK,
UBXN8, UNC5D, AC016813.1, LINC01603, EYA1, PEX2, LRRCC1, CALB1, FLJ46284, NIPAL2, SPAG1, CSMD3, ATAD2, ENSG00000253438, PRNCR1, MYC, AC100822.1, LURAP1L-AS1, ENSG00000288556, PCSK5, PRUNE2, TLE1, TLE1-DT, ENSG00000225385, SECISBP2,
GALNT12, LOC124902229, LOC124902232, DELEC1, ODF2, SET, POMT1, ZBED1, RPS6KA3, MIR3915, ENSG00000289127, USP9X, ENSG00000236751, TBC1D25, SLC35A2, GNL3L, MED12, CITED1, DACH2, SLC25A53, RIPPLY1, STEEP1, ENSG00000101883, NKAPP1, ENSG00000231702,
AGRN, C1orf159, CCNL2, MRPL20-AS1, SSU72, SSU72-AS1, PRXL2B, ENSG00000289610, ENSG00000289893, AL031848.2, ENSG00000232663, RNA5SP40, SLC25A33, LZIC, NMNAT1, RBP7, AL354956.1, MTOR, NECAP2, RNU1-1, AL137802.2, ENSG00000285853, RNU1-5P, RNU1-2, LINC02783,
LINC02596, USP48, ZBTB40, ELOA, FUCA1, STPG1, NIPAL3, RUNX3, MIR4425, ENSG00000285823, AL020996.3, PAFAH2, PDIK1L, ARID1A, ENSG00000290006, AL512408.1, NR0B2, IFI6, SESN2, TAF12, ENSG00000229388, YTHDF2, TMEM200B, MECR, FABP3,
COL16A1, KPNA6, ENSG00000290045, CSMD2-AS1, AGO3, TRAPPC3, LSM10, UTP11, COL9A2, AC119677.1, FOXJ3, PPIH, SLC2A1, SLC2A1-DT, AC099795.1, CFAP144, HYI, HYI-AS1, PTCH2, ENSG00000226499, ZSWIM5, TOE1, MUTYH, ENSG00000280836, TMEM69,
EFCAB14, ENSG00000226133, ENSG00000290466, EPS15-AS1, TUT4, ZYG11A, NDC1, TCEANC2, TMEM59, MIR4781, FAM151A, AL592431.1, FGGY, HSD52, RNU6-1177P, MIR6068, MIR4794, AL513493.1, SGIP1, SERBP1, RNU6-1031P, WLS, ST6GALNAC3, ST6GALNAC5, MIGA1,
RNA5SP21, RN7SKP247, ENSG00000267561, AC099063.1, LOC128092251, AL391497.1, LINC02788, ZNF644, ENSG00000226773, RNU4-59P, BCAR3, SLC44A3-AS1, AL445218.1, AL683887.1, SEC63P1, HMGB3P10, RNU4-75P, ENSG00000224685, ENSG00000226822, STXBP3, SARS1, PSRC1, ATXN7L2, AHCYL1, STRIP1,
LOC105378895, CHIAP2, AL390242.1, ENSG00000236480, SPAG17, LOC105378930, WARS2, RNVU1-19, AC253572.2, EMBP1, AL592494.2, RNVU1-15, LOC124904613, ENSG00000230832, RNVU1-8, RNVU1-7, RNVU1-22, RNVU1-21, MIR5087, RNVU1-27, PRPF3, UBE2D3P3, LYSMD1, ENSG00000163156, RFX5,
RFX5-AS1, THEM4, S100A10, AL450992.1, FLG-AS1, LCE3E, LCE2A, S100A16, GATAD2B, LOC101928059, CRTC2, SLC39A1, AL358472.4, UBAP2L, LTAP1, UBE2Q1, ADAR, SHC1, CKS1B, MIR4258, GBA1, UBQLN4, LMNA, TSACC, CCT3,
MEF2D, METTL25B, ISG20L2, MRPL24, ENSG00000279430, KCNJ10, IGSF8, DCAF8, DCAF8-DT, DUSP12, SPATA46, C1orf226, ENSG00000230739, RGS5, RNU6-171P, ENSG00000238022, LRRC52, UCK2, TMCO1, AL358115.1, MIR3658, POGK, SFT2D2, NTMT2, VAMP4,
ENSG00000227177, ZBTB37, GAS5, CACYBP, LOC105371622, LINC02803, AL136114.1, FAM20B, RGS8, LAMC2, SMG7, SMG7-AS1, COLGALT2, RNF2, IVNS1ABP, ENSG00000273004, HMCN1, LINC03121, RNA5SP73, ENSG00000232212, ENSG00000228215, UCHL5, ASPM, ENSG00000287989, ATP6V1G3,
AC104461.1, KIF21B, AL358473.1, NAV1, RNU6-501P, RNPEP, ELF3, AL691482.3, ADORA1, ENSG00000234775, ENSG00000229652, SNRPE, ENSG00000226330, NFASC, TMCC2, NUAK2, RAB29, AC119673.1, MIR6769B, ENSG00000225712, RCOR3, NEK2-DT, PPP2R5A, LINC02608, RPL23AP18,
PROX1-AS1, AL606537.1, ESRRG, ENSG00000229016, LYPLAL1, LYPLAL1-DT, XRCC6P3, RNU6-1248P, ENSG00000225334, ENAH, H3-3A, ENSG00000272562, OBSCN-AS1, ENSG00000229840, TRIM67, TSNAX, TSNAX-DT, TSNAX-DISC1, ENSG00000287856, SIPA1L2, PCNX2, RPS15P2, AL355472.2, RBM34, ENSG00000289114,
ENSG00000227236, MTR, MTND2P27, MTCO1P38, CHRM3-AS1, FMN2, MAP1LC3C, SDCCAG8, CEP170, ZBTB18, ENSG00000289055, AL590483.4, DRC8, ENSG00000272195, ENSG00000230184, SMYD3, ZNF695, WDR37, IDI1, AKR1C8, TASOR2, ITIH5, AL390294.1, AC044784.1, CELF2,
ENSG00000289920, DHTKD1, PHYH, FRMD4A, FAM107B, NMT2, ITGA8, TRDMT1, STAM, STAM-DT, NEBL, DNAJC1, AL157831.2, RN7SKP241, PRTFDC1, ENSG00000285859, ODAD2, RNU6-270P, ENSG00000237797, EPC1, ITGB1-DT, RPL23P11, PARD3, CUL2, CREM,
ENSG00000233200, ZNF248, ENSG00000236514, HNRNPF, ENSG00000289299, FRMPD2, AC060234.3, TIMM23B-AGAP6, TIMM23B, PARG, ENSG00000289527, ENSG00000289158, CISD1, IPMK, CCDC6, RHOBTB1, LINC00845, EGR2, DNA2, LOC124902444, NODAL, USP54, AC073389.1, PLAU, AL596247.1,
POLR3A, PPIF, SH2D4B, BMPR1A, AC067750.1, IFIT2, LOC124902477, IFIT3, ENSG00000289580, BTAF1, CPEB3, MARCHF5, HHEX, CEP55, CYP2C18, TCTN3, LCOR, RRP12, AL355490.2, SLC25A28, ENSG00000260475, LINC01514, OGA, KCNIP2-AS1, LDB1,
PPRC1, C10orf95-AS1, ENSG00000166272, ITPRIP, ENSG00000289954, ABLIM1, RNU6-1121P, ENSG00000271343, GRK5, FGFR2, ENSG00000226864, MIR3941, DMBT1L1, FAM24B-CUZD1, BUB3, AL731577.1, ENSG00000214298, AC069287.2, IRF7, PGAP2, OR51A7, AC113331.1, OR51B5, ENSG00000236248, OR51M1,
TRIM5, HPX, PPFIBP2, RPL23AP65, LOC101928008, BTBD10, AC021269.3, PSMA1, ENSG00000256206, CALCB, LINC02751, PIK3C2A, UEVLD, SPTY2D1, MRGPRX2, NAV2, FANCF, ENSG00000254465, BBOX1, KIF18A, METTL15, LINC01616, PAX6, AL035078.2, CSTF3,
CSTF3-DT, CAPRIN1, LOC101929918, PDHX, APIP, PAMR1, FJX1, IFTAP, RAG2, AC018716.2, CSTPP1, MIR4487, PSMC3, OR4S1, OR4C12, CLP1, MED19, TMX2, TMX2-CTNND1, OR4D7P, LINC02739, OSBP, OOSP2, MS4A4E, TMEM109,
SYT7, TMEM258, FEN1, MIR611, AP003064.2, ATL3, ATG2A, ARL2, ARL2-SNX15, ZNHIT2, AP003068.3, ENSG00000278952, AP000944.1, SLC25A45, KAT5, DRAP1, C11orf68, YIF1A, MRPL11, RBM4B, PC, RHOD, AP001885.3, ENSG00000231793, CPT1A,
AP003498.1, INPPL1, ARHGEF17, PAAF1, COA4, TSKU, PAK1, RSF1, AAMDC, LINC02728, MIR5579, ENSG00000227097, ANKRD42, CCDC90B, ENSG00000255234, PRSS23, TMEM135, AP000676.5, AP005436.3, ENSG00000279733, LOC101929174, RPL7AP57, ENSG00000279684, TAF1D, BKGD,
ENSG00000284057, ENSG00000255666, ENSG00000270578, ENSG00000245552, FAM76B, CEP57, MAML2, BIRC3, AP003173.1, ATM, POGLUT3, EXPH5, MIR4491, PPP2R1B, ENSG00000227487, LOC101928940, REXO2, NXPE1, AP003174.2, BUD13, BUD13-DT, APOA4, AP000936.1, SIDT2, AP000757.2,
RN7SL828P, AP001267.2, CXCR5, HYOU1, OAF, TBCEL, OR8G5, ENSG00000229386, ENSG00000290695, ENSG00000255027, ENSG00000288975, ARHGAP32, SNX19, RAD52, ITFG2, ITFG2-AS1, ENSG00000258325, AC125807.2, PRMT8, PARP11, FERRY3, RAD51AP1, KCNA6, CD9, SCNN1A,
LRRC23, ENSG00000111671, RPL13P5, M6PR, ENSG00000214826, LOC374443, OLR1, ENSG00000255958, MAGOHB, LRP6, GPR19, APOLD1, PLBD1, PLBD1-AS1, PDE6H, DERA, LMO3, CMAS, AC019209.1, AC022509.3, SSPN-AS1, MED21, DDX11, DDX11-AS1, ENSG00000276058,
AMN1, AMN1-AS1, RNU6-400P, PDZRN4, ENSG00000257225, PRICKLE1, ENSG00000273015, LOC124902923, LOC124900322, ENSG00000257885, NCKAP5L, BCDIN3D-AS1, LARP4, CSRNP2, TFCP2, SLC4A8, SLC4A8-AS1, KRT8, EIF4B, AC068888.2, ESPL1, ATF7, ATF7-NPFF, CISTR, CBX5,
NFE2, CD63, CD63-AS1, IKZF4, RPL41, MYL6B, MYL6, MYL6B-AS1, SPRYD4, MYO1A, LINC02403, AC108721.2, MIRLET7I, LINC01465, MIRLET7IHG, AC048341.2, RPL32P26, RNU5A-7P, RPSAP52, TMBIM4, ENSG00000228144, RAB11AP2, ENSG00000256835, SAXO6, ENSG00000251301,
MDM2, AC020656.2, CCT2, MIR3913-1, MIR3913-2, LGR5, LOC124902964, RAB21, NAP1L1, ZDHHC17, ENSG00000289040, SYT1, ENSG00000257894, AC089998.2, ENSG00000258173, AC010201.1, ENSG00000139323, POC1B-GALNT4, ENSG00000279939, MRPL42, RN7SL737P, SOCS2, SOCS2-AS1, ENSG00000257847, TMCC3,
VEZT, FGD6, NEDD1, ENSG00000276398, ENSG00000278802, ACTR6, ENSG00000257489, GOLGA2P5, RPL9P24, PMCH, ENSG00000281344, C12orf42, TCP11L2, RIC8B, ENSG00000257545, CORO1C, ALKBH2, GPN3, FAM216A, VHRT, NAA25, AC004217.1, DDX54, RITA1, LHX5

Transcription factor: EOMES (eomesodermin)
